microRNA set: S100A14
Species: Homo sapiens
Database: miEAA, miRTarBase mature

microRNAs (2):
hsa-miR-16-5p, hsa-miR-193b-3p
